Ocular albinism 1
Homo sapiens, Harmonizome dataset DISEASES Text-mining Gene-Disease Association Evidence Scores 2025

Set type: disease
Association: gene-disease associations from automated text-mining of biomedical literature
Measurement: association by text-mining

Genes (178):
GPR143 FRMD7 SLC24A5 OCA2 LRMDA SLC45A2 TYR SLC38A8 HPS6 TYRP1 HPS5 HPS3 HPS4 BLOC1S3 LYST SHROOM2 BLOC1S6 CACNA1F DTNBP1 ANOS1 PAX6 NYX MITF DCT PMEL
BLOC1S5 AP3D1 SHOX OPN1LW AP3B1 MLPH RAB27A MYO5A MC1R ABCA4 RPGR VCX3A CNGA3 TBL1Y PUDP FARP1 STS ARSL RPE65 PNPLA4 CNGB3 OPN1MW FARP2 BLOC1S1 RDH5
CABP4 RHO MLANA CNGB1 GNAI3 TSPAN10 ARSF NLGN4X BEST1 PDE6C RDX PAX3 TBL1XR1 RAB38 GNAT2 MSN TBL1X PRPH2 EZR SOX10 EPB41 LRIT3 ZIC2 VAT1 TSPAN12
OR2A4 HERC2 ZNF644 CNGA1 RGR GPR179 SLC24A1 TRPM1 SLC24A4 ASIP RS1 CERKL SERPINF1 TPCN2 GPR108 PRPF31 RPGRIP1 CRX NDP GPNMB CHM GUCY2D BLOC1S4 LAMP1 NR2E3
FAM161A CLCN4 MRPL47 GPR137B BLOC1S2 RDH8 RLBP1 SUCLG2 MYO7A EDNRB COL4A5 KIF13A CEP290 RAB32 ABCB6 GPR180 CDS1 CRYBA1 ISL2 SNAPIN GRM6 ARR3 EDN3 CYP4V2 LIX1
ACKR5 BBS10 FZD4 PDE6H ACO2 AHI1 EYS LRAT KCNV2 SMAD9 PDE6G AIPL1 ARSD SCT PRPF8 NPFF OR11L1 CD63 TULP1 ARMS2 RDH12 LIM2 SCAMP1 ELOVL4 COL11A1
SRY BBS9 RABGGTA PILRB MKLN1 RALY ARRB1 MCHR2 EIF2B3 VPS33B RCC1L RTN4IP1 HPS1 VSX2 CLN3 CDC42BPB KCNE4 SPATA7 ROM1 LAMP2 GPR158 ALDH3A2 USH2A MFRP NDUFAF7
CHCHD3 CNNM4 DRD1
